microRNA set: AASDHPPT
Species: Homo sapiens
Database: miEAA, NPInter precursor

microRNAs (8):
hsa-mir-32, hsa-mir-411, hsa-mir-181d, hsa-mir-181c, hsa-mir-98, hsa-mir-30c-1, hsa-mir-194-2, hsa-mir-6807
